# acyl carnitine transmembrane transporter activity (GO:0015227)

Organism: Homo sapiens
Source: miEAA, GO Annotations indirect mature

microRNAs (9):
hsa-miR-15a-5p, hsa-miR-15b-5p, hsa-miR-16-5p, hsa-miR-195-5p, hsa-miR-3156-5p, hsa-miR-3658, hsa-miR-500a-5p, hsa-miR-501-5p, hsa-miR-7856-5p
